Organism: Homo sapiens
Source: MSigDB 2026.2.Hs, GO biological process

Members (142):
TRPM1, ATP1A4, SLC9A9, MS4A1, HCN2, MIR448, PCSK9, ASIC5, ATP12A, KCNQ1, KCNJ12, KCNJ1, MIR200C, TRPV2, SLC39A1, KCNJ6, TRPV4, PPP3CC, NEDD4L, KCNJ3, SLC39A3, PPP3CA, SLC24A4, HCN4, DLG1,
KCNJ9, ABCC9, P2RX5, SLC39A10, SLC30A5, FYN, TRPV3, FXYD3, ATP1B2, CACNA1A, SLC9A3, FXYD6, SLC39A5, SLC12A6, CACNA1I, ATP1B1, KCNJ18, KCNJ8, SCNN1B, SLC6A1, MIR103A1, SLC9A7, HCN1, FXYD1, CACNA1D,
SLC39A6, KCNJ5, SLC24A1, SLC39A4, MIR210, MIR208B, ATP1A2, SLC12A2, TRPV1, SLC9A4, PPP3R2, ATP4B, ABCC8, KCNH2, TRPV6, SLC9C1, KCNJ10, ATP1B3, SLC30A1, TRPV5, FXYD5, MIR26A1, CACNA2D1, PPP3CB, SLC30A8,
SLC39A11, SLC5A1, P2RX1, SCNN1G, CACNA1S, CACNA1H, KCNE2, ANK2, KCNJ15, NALF2, ATP4A, CACNA1B, IFNG, MIR24-1, CYBRD1, SLC12A7, SLC9A6, MIR208A, KCNJ14, TRPM2, SLC34A1, SLC39A8, PRNP, SLC24A2, SLC9A2,
SLC8A1, ATP1A1, SLC12A4, FXYD4, LCN2, SCNN1A, GRM6, HCN3, SLC9A1, SLC39A2, SLC39A14, KCNN4, AQP8, ISCU, SLC39A12, NALF1, SLC9C2, PPP3R1, CACNA1E, STK39, KCNJ13, KCNJ4, TRPM4, FXYD2, AKAP5,
SLC9A5, MIR30D, CNGA3, CACNA1C, SLC5A2, KCNK9, ATP1A3, KCNJ16, KCNJ2, KCNJ11, SCNN1D, CACNA1G, ATP2B4, SLC5A6, CACNA1F, SLC8A3, FXYD7

Gene set: GOBP_INORGANIC_ION_IMPORT_ACROSS_PLASMA_MEMBRANE
inorganic ion import across plasma membrane
Exact source: GO:0099587
